Organism: Homo sapiens
Source: ChEA3 tissue library, circulatory
Content: genes co-expressed with the factor in samples of this tissue

Co-expressed genes (300):
FER, MON2, SNX13, NF1, NOTCH2NLA, ZNF605, POLK, ZNF37A, MKLN1, ZNF441, ZNF44, GPR155, USP45, ZDHHC17, ZNF439, CAPS2, RUFY3, KIAA0825, GPATCH2L, TET1, CCDC148, KDM4C, ZNF667, SHPRH, VPS13B,
NBEAL1, CHP2, PRDM5, MAGI2, MINDY2, PURA, BCLAF3, MLH3, KANSL1L, ZNF160, ZNF283, SAMD8, ASH1L, MYSM1, STK3, ZNF233, MYO9A, FBXL4, BRWD1, SHC4, TAOK1, TBL1XR1, TBC1D32, KIAA2012, ZNF788P,
TRAPPC3L, GK5, WHAMMP3, PUS7L, CHD9, PPP1R12A, SLC2A5, RP11-453N18.1, ERVW-1, AKR1B15, ZNF621, WHAMMP2, DMXL1, TIGD1, S100PBP, CCDC171, ZNF670-ZNF695, CYB5R4, DDHD1, ARHGAP42, ZMYM6, MTO1, SLC60A2, ADH4, PCNX4,
CFAP69, PTAR1, DYRK2, SPEF2, IL1RAP, KMT2C, WDFY2, ZNF655, GALR1, CCDC122, HLA-L, RP11-504P24.3, ZNF615, CLHC1, PJA2, PCNX1, CLOCK, POLR1HASP, OLA1P3, DELEC1, MBD5, TET2, ZNF154, CTD-2554C21.2, DENND1B,
PGBD2, TMC2, ZNF529, RP11-646I6.3, CCDC144BP, PDXDC2P, VCPIP1, ZNF471, IGFL4, EFCAB5, CCDC30, LNPEP, NXNL2, EFCAB13, FAM151B, RP11-9J18.1, ZEB2, NUFIP2, RBAK, AP3B2, GADL1, RP11-484L7.2, AGO3, SLC25A36, C4BPB,
ZNF264, CPLANE1, AC024560.3, TPTEP1, REV3L, SLC35A3, CCDC91, PEAK1, LHFPL5, ARID2, FGF13, UTS2B, KCNT2, CDKL5, ZNF225, BMS1P1, ZNF587B, HELZ, CRYBG3, UNC80, ZNF814, ACSM2A, TEX9, ZNF37BP, PPM1A,
B4GALNT2, ZSCAN30, ZBTB41, CCDC125, STK33, SERPINA10, CLN5, RNASEL, GABPB2, CEP350, AL023806.1, CFL1P1, GOLGA2P5, VNN3P, RP11-455G16.1, ZNF292, ZNF445, DMTF1, AKAP11, TPH2, PTGR2, LASP1NB, LPP, SPATA6L, ARHGAP5,
BLTP1, SMAD2, PLEKHA2, BEND6, ZNF546, SPG11, IGIP, POU5F2, SH3YL1, DICER1, USP34, EFCAB6, ZNF780A, EFHC1, EYS, ZNF440, BMPR1A, NPHP3, ZNF780B, PTEN, ZNF549, ZFP14, DYNAP, VPS54, ZNF280D,
PFN1P2, ZNF429, AC092881.1, TEX35, EPPIN, CCDC144A, FAM47E, AC008072.1, DNAJC24, ANKRD20A19P, ARHGEF6, ZNF548, USP33, ZNF776, GOLGA2P11, VMP1, SREK1, FBXO25, BLOC1S6, RDH16, ZNF224, ZNF626, ALG11, RP11-33B1.1, IRAK3,
TMEM45A, TTC34, ZNF347, TTC39B, SYNE1, ZNF562, GCSAML, ZBTB37, CYP46A1, PDK1, GOLGB1, KCNJ13, HELB, RPAP2, ZNF638, BEST1, TMEM229B, DOK6, SULT1C5P, RP11-1023L17.1, RNF217, PHC3, UBN2, KLRD1, ALG9,
SCART1, ZNF680, USF3, RP11-632K20.7, GLB1L3, ATP10B, PCCA, C12orf76, N4BP2L2, AP002962.1, INTS6, NFX1, TRIM23, TMOD2, LYST, RP11-274B21.1, DNAJB14, RP11-124L9.2, ASPA, HAPSTR1, PCDHA4, NPAP1, LRRN3, ASB4, ZNF141,
MED13, TUBE1, ZNF480, USP15, APOL6, LECT2, ATG2B, LINC02898, TRIM4, SYN3, ADGB, AACSP1, UBE3A, NUDT16L2P, DST, OR11A1, TCTN1, RP11-153M7.3, CTD-2311M21.2, PPIP5K2, RBMS1, JAK2, DPY19L2P2, CEP85L, MICU3

Transcription factor: ZNF470 (zinc finger protein 470)
